Organism: Homo sapiens
Source: Enrichr library Rummagene signatures
Set type: gene sets mined from supplementary tables of open-access papers
Resource: https://rummagene.com/

Labelled down (291):
ABCA7, ABCF3, ABCG1, ACIN1, ACTN1, AHCTF1, AKAP8, AMPD2, ANAPC2, ANKRD12, ANKRD13D, AP1G1, AP5Z1, ARFGAP1, ARHGEF18, ARHGEF7, ARID5A, ARIH1, ARRDC2, ATG16L1, ATG4D, ATG9A, ATP13A1, ATP2B1, ATXN7,
BCL9L, BMAL1, BPTF, BRD1, CASP8, CCNL1, CCNL2, CCNT1, CCR4, CCR7, CD83, CDK10, CDK11A, CDK11B, CDK16, CDKN1A, CELF2, CEMIP2, CFD, CHD1, CHD2, CHERP, CHMP7, CISH, CLASRP,
CLK1, CLK4, COG1, COG3, COQ8A, CORO7, CRY2, CSNK1D, CSRNP1, CXCR4, DCAF8, DDIT4, DDX56, DGKD, DHX36, DHX38, DIS3L2, DMTF1, DPH1, DUS3L, DUSP5, EDC4, EEIG1, EIF2AK3, EIF2B5,
EML4, EZR, FAM177A1, FAM193B, FAM76B, FANCA, FASN, FASTKD4, FCER1A, FLYWCH1, FNBP4, FOSL2, FOXP1, FRYL, FTH1, FURIN, FZR1, GABARAPL1, GABARAPL3, GADD45A, GET4, GIGYF2, GLUL, GMEB2, GPR132,
GPR18, GPR183, GTF3C1, HECTD1, HERC1, HIP1R, HLA-DQB1, HLA-DQB2, HLA-DRA, HNRNPH1, HSPA9, ICOS, IFRD1, IL11RA, IQSEC1, IRS2, IVNS1ABP, JMJD1C, JMJD6, JOSD1, JUN, JUND, KAT5, KDM2A, KDM3B,
KDM6B, KHNYN, KLF16, KMT2D, LEMD2, LFNG, LIMK2, LMBR1L, LONP1, LRIG1, LUC7L, LYPD3, MAFK, MAN2C1, MAP2K7, MAPK8IP3, MAU2, MED17, METRNL, MIDEAS, MIDN, MRPL38, MUTYH, MYO15B, NAXD,
NDST2, NEMF, NFKB2, NFKBIZ, NFRKB, NIPBL, NLRP1, NR1H2, NR4A1, NR4A2, NXF1, PDE4B, PDE4D, PER1, PFKFB3, PGAP6, PGGHG, PHF12, PHF3, PHRF1, PIK3CD, PIP4P1, PKD1, PLA2G6, PLCD1,
PLCG1, PLEKHA2, PLK3, POLG, POLR3E, PPAN, PPAN-P2RY11, PPP4R3A, PRP4K, PRPF38B, PRRC2C, PTGER4, PWP2, QRICH1, RAB30, RABGGTA, RANBP2, RANGAP1, RASGRP2, RBM25, RBM38, RBM39, RBM5, REXO1, RFC1,
RGCC, RGS1, RGS2, RHOT2, RSRC2, S100B, SAFB, SART3, SBNO2, SC5D, SEC14L2, SELENOO, SERINC5, SETD1B, SIK1, SIK3, SIRAL2, SLA, SLC12A6, SLC12A7, SLC16A3, SLC2A14, SLC2A3, SLC5A6, SLC7A5,
SLC8B1, SLMAP, SMAD7, SMPD4, SNRNP200, SOCS1, SOCS3, SPG7, SPPL2B, SREBF1, SREK1, SRRM1, SRRM2, SRSF11, SRSF2, SRSF6, SUN1, SUPV3L1, SYAP1, TAMALIN, TBC1D10A, THAP7, THRAP3, TMEM259, TMEM63A,
TNFAIP3, TNFRSF10A, TNFRSF10B, TNFRSF10C, TNFRSF10D, TNFRSF25, TNRC18, TOE1, TP53BP2, TPP2, TRABD, TRAF1, TRAPPC14, TRMU, TUBA4A, TUBGCP6, TUT4, TXNRD2, UBR5, UHRF2, UPF1, USP11, USP19, USP20, USP24,
USP36, WDR74, WSB1, XAB2, YJU2B, ZBTB17, ZBTB7A, ZC3H12A, ZC3H12D, ZC3H18, ZFP36, ZFYVE27, ZNF274, ZNF276, ZPR1, ZSCAN18

Set: PMC4636226-pone.0141171.s004.xls-Genes Down mRNA-Unnamed 15
Study: PMC4636226
